# Exercise-induced leg cramps

Organism: Homo sapiens
Source: Human Phenotype Ontology gene annotations

Sudden and involuntary contractions of one or more muscles of the leg brought on by physical exertion.

Genes with this phenotype in their diseases (1):
- HINT1 (histidine triad nucleotide binding protein 1): Autosomal recessive axonal neuropathy with neuromyotonia (ORPHA:324442, occasional)

Identifier: HP:0008991
Parent terms: is a Exercise-induced muscle cramps
